# resistance to chemicals: decreased (D-methionine)

Organism: Saccharomyces cerevisiae S288C
Source: Saccharomyces Genome Database phenotype annotations

Genes whose perturbation gives this phenotype (1):
- HPA3 (D-amino-acid N-acetyltransferase): null, classical genetics PMID:23775086

Parent terms: is a resistance to chemicals: decreased
